vidarabine
Homo sapiens, Probes & Drugs

Targets (7):
- ADCY5 (adenylate cyclase 5): biochemical pActivity 4.09
- ADORA2B (adenosine A2b receptor): modulator
- AHCY (adenosylhomocysteinase): biochemical pActivity 4.52
- DPP4 (dipeptidyl peptidase 4): cellular pActivity 7.21
- NS5B: biochemical pActivity 4.3
- RPL7 (ribosomal protein L7): inhibitor; drug target
- TKT (transketolase): inducer
